Disease: Rett Syndrome, Atypical
Species: Homo sapiens
Database: DisGeNET, curated associations
UMLS: C2748910
Class: Disease or Syndrome

Associated genes (5):
- CDKL5 (cyclin dependent kinase like 5): score 0.50; ORPHANET; 1 papers
- FOXG1 (forkhead box G1): score 0.34; ORPHANET; 3 papers
- NTNG1 (netrin G1): score 0.31; ORPHANET; 1 papers
- STXBP1 (syntaxin binding protein 1): score 0.30; ORPHANET; 2 papers
- GABBR2 (gamma-aminobutyric acid type B receptor subunit 2): score 0.30; ORPHANET; 1 papers
